# camkiidependent

Organism: Homo sapiens
Source: Harmonizome dataset GeneRIF Biological Term Annotations
Set type: biological term
Association: gene-biological term associations from literature-supported statements describing functions of genes
Measurement: association by literature curation

Genes (9):
- BCL10 (BCL10 immune signaling adaptor)
- CAMK2D (calcium/calmodulin dependent protein kinase II delta)
- CAMK2G (calcium/calmodulin dependent protein kinase II gamma)
- DLG1 (discs large MAGUK scaffold protein 1)
- GRIK5 (glutamate ionotropic receptor kainate type subunit 5)
- KCND2 (potassium voltage-gated channel subfamily D member 2)
- KCND3 (potassium voltage-gated channel subfamily D member 3)
- SCN5A (sodium voltage-gated channel alpha subunit 5)
- TTN (titin)
